Set: frs2
Species: Homo sapiens
Database: Harmonizome dataset GeneRIF Biological Term Annotations
Description: fibroblast growth factor receptor substrate 2.  (NCBI Entrez Gene Database, 10818)
Set type: biological term
Association: gene-biological term associations from literature-supported statements describing functions of genes
Measurement: association by literature curation

Genes (10):
ALK, FGFR1, FGFR2, FLOT1, FRS2, FRS3, GAB1, RET, SORBS1, SRC
